# UACAGCA

Organism: Gallus gallus
Source: miEAA, miRBase Seed family mature

microRNAs (1):
- gga-miR-196-2-3p
